GO term: spliceosomal complex assembly
Species: Danio rerio
Database: Gene Ontology annotations
Description: The aggregation, arrangement and bonding together of a spliceosomal complex, a ribonucleoprotein apparatus that catalyzes nuclear mRNA splicing via transesterification reactions.
Identifier: GO:0000245
Parent terms: is a protein-RNA complex assembly; part of mRNA splicing, via spliceosome
Child terms with annotated genes: mRNA splice site recognition (16); U2-type prespliceosome assembly (1)
Aspect: biological process
Evidence codes: IBA biological aspect of ancestor; IEA electronic annotation; IMP mutant phenotype; ISS sequence or structural similarity

Genes annotated directly (5):
- sf3b1 (splicing factor 3b, subunit 1): involved in, IEA; IBA
- gemin2 (gem nuclear organelle associated protein 2): involved in, IEA
- rsrp1 (arginine/serine-rich protein 1): involved in, ISS
- sart3 (spliceosome associated factor 3, U4/U6 recycling protein): acts upstream of or within, IMP PMID:17416673
- gemin6 (gem nuclear organelle associated protein 6): involved in, IEA

Genes annotated directly: involved in, IBA (6):
- u2af2a (U2 small nuclear RNA auxiliary factor 2a)
- scaf11 (SR-related CTD-associated factor 11)
- srpk3 (SRSF protein kinase 3)
- srpk2 (SRSF protein kinase 2)
- crnkl1 (crooked neck pre-mRNA splicing factor 1)
- si:ch211-220i18.4 (si:ch211-220i18.4)

Further genes annotated to more specific terms (17):
- si:dkeyp-104f11.2
- celf3a (cugbp, Elav-like family member 3a)
- prpf39 (PRP39 pre-mRNA processing factor 39 homolog (yeast))
- puf60b (poly-U binding splicing factor b)
- sfswap (splicing factor SWAP)
- celf4 (CUGBP, Elav-like family member 4)
- celf2 (cugbp, Elav-like family member 2)
- si:ch211-114c17.1 (si:ch211-114c17.1)
- puf60a (poly-U binding splicing factor a)
- ddx46 (DEAD-box helicase 46)
- celf3b (cugbp, Elav-like family member 3b)
- snrpc (small nuclear ribonucleoprotein polypeptide C)
- luc7l (LUC7-like (S. cerevisiae))
- celf1 (cugbp, Elav-like family member 1)
- trnau1apa (tRNA selenocysteine 1 associated protein 1a)
- trnau1apb (tRNA selenocysteine 1 associated protein 1b)
- khdc4 (KH domain containing 4, pre-mRNA splicing factor)
